Organism: Homo sapiens
Source: ChEA3, ARCHS4 co-expression library
Content: the 300 genes whose expression follows the factor's most closely across public RNA-seq samples

Co-expressed genes (300):
SCARF2, SYDE1, CAVIN1, FOXL1, VEGFC, CKAP4, ACTN1, LOXL2, LOXL1, WNT5B, FRMD6, TRAM2, ITGB1, FKBP10, FN1, PXDN, LOX, NIBAN2, EFEMP2, NT5E, TUBB6, EHD2, COL6A1, COL1A1, GREM1,
GPC1, GAS6, EXT1, SERPINH1, COL6A2, P3H3, LGALS1, MYO1C, CRIM1, TMEM158, MARCHF4, FLNC, TRNP1, CD248, VASN, AMOTL2, SMTN, MXRA8, CCND1, CD151, MRC2, LMNB2, KIRREL1, DRAP1, VIM,
TPM4, FGF5, PPP1R14B, MYOF, MYH9, CALU, CREB3L1, FSTL1, COL6A3, LTBP2, MMP14, PLOD1, FOXC2, TIMP2, ACTN4, LAMC1, LRRC59, CCN1, FLNA, TNFRSF12A, RAB11FIP5, SH3BP4, EMILIN1, SEC61A1, MARVELD1,
FZD2, RCN3, BCAR1, HDLBP, UBE2S, SHC1, ITGB5, NDST1, CAPN2, KRTAP2-3, IRAK1, CHPF2, PARVA, ITGA3, PALM2AKAP2, FOSL1, AKT1S1, SH3GL1, GNG12, FBN1, PKM, ARHGDIA, NACC1, APCDD1L, MICAL2,
ZNF469, CLIC4, ANKRD52, QSOX1, SCAF1, PDLIM7, AFAP1, CLMP, SLC12A4, TAGLN, CALD1, NID2, TGFBI, DAPK3, RAI14, EPHA2, CENPB, ADAMTSL1, GPR176, MYL9, GIPC1, TRIP6, COL12A1, B4GALT2, MFGE8,
MRGPRF, ERF, YKT6, CDC42EP1, TNFRSF10D, FSCN1, TRIO, PHLDA3, FOXF1, GPX8, TPM2, PCDHGB5, DLC1, NT5DC2, EVC, TGFB1I1, RANGAP1, MMP2, P4HB, ZNF503, STC2, HOXB6, ADGRA2, TOR4A, ABL1,
PCOLCE, COL4A2, ZNF598, COL1A2, LASP1, DKK3, PRRX2, SEPTIN11, PVR, TSPAN4, ATAD3A, SEMA7A, EIF4G1, PSMD2, ARSJ, DVL1, SZRD1, PLOD3, GALNT2, YBX1, LARP6, RHOC, TEAD1, AP1S1, ADAM9,
HS3ST3A1, COL5A1, ZNF703, MICALL1, GALNT10, NCLN, SDF4, WDR1, U2AF2, CHST3, NCOR2, GANAB, CHPF, IRS1, TBX18, ANLN, TWIST2, MXRA7, SLC4A2, CYTH3, DDR2, CAPNS1, UBE2M, PDGFRB, ZDHHC8,
LAMB2, MGAT4B, CAV1, ARHGAP23, SCRIB, SMURF2, COL13A1, IKBIP, POFUT1, PXN, RRAS, KLF16, LTBP1, PLEC, INHBA, EVA1B, SNAI2, CORO1C, FOXM1, PLIN3, PRKCSH, MAP7D1, H2AX, SLC52A2, RRBP1,
LZTS2, LRFN4, BCL9L, SERPINE1, PTMS, FHL2, HEG1, GNA11, BMP1, CEP55, FOXC1, HNRNPUL1, ADAMTS12, VARS1, TLN1, OSMR, ALYREF, ITGA5, SHB, ITGA11, GALNT5, TMEM184B, RPS6KA4, ZC3H7B, PTPN14,
RIN1, SPARC, EIF5A, CDH11, SLC39A7, PIEZO1, MPRIP, NR2F2, ADAMTS1, ARHGEF17, SH3BP5L, TRHDE, BOP1, LMNA, POFUT2, SELENON, LAYN, KDELR3, SSR3, KIF7, TWSG1, KDELR2, SCARA3, PTK7, THBS1,
LRRC15, MEX3D, ECM1, JCAD, SORBS3, NELFB, PES1, RCN1, RHBDF1, TWIST1, PLXNB2, INTS1, RAD23B, VCL, CTHRC1, CDC42BPB, STEAP3, KPNB1, CARM1, LAMB1, FGF2, HMGA2, EXT2, CRTAP, FGFRL1

Transcription factor: FOXD1 (forkhead box D1)
